Relations of Homo sapiens FRMPD2 in curated interaction databases, through Pathway Commons

FRMPD2 interacts with CPNE2 (BioGRID) [PMID 33961781]; HNRNPL (BioGRID) [PMID 28611215]; LIMCH1 (BioGRID) [PMID 33961781]; LMO7 (BioGRID) [PMID 33961781]; NAGK (BioGRID) [PMID 33961781]; PCGF5 (BioGRID) [PMID 33961781]; PKN2 (IntAct/BioGRID) [PMID 26186194, 28514442, 33961781]; PLPBP (BioGRID) [PMID 33961781]; SARS1 (IntAct/BioGRID) [PMID 26186194, 28514442, 33961781]; SLC25A31 (BioGRID) [PMID 33961781]; VPS37C (BioGRID) [PMID 33961781].